# Breast_Taube10_160genes_EMTsignature_down

Organism: Homo sapiens
Source: GeneSigDB
Tissue: Breast
Study organism: Human
Platform: affy_U133A
Source paper: PMID 20713713, TableS1a1

Table S1a Genes in EMT core signature that are down-regulated at least 2-fold by overexpression of Twist  Snail  Gsc  TGF-?1  and by down-regulation of E-cadherin are listed with foldchanges relative to control cells.

Genes (139):
- SNX10 (sorting nexin 10)
- NMU (neuromedin U)
- PRKCH (protein kinase C eta)
- FAT2 (FAT atypical cadherin 2)
- PRRG4 (proline rich and Gla domain 4)
- CKMT1B (creatine kinase, mitochondrial 1B)
- IRX4 (iroquois homeobox 4)
- KRT5 (keratin 5)
- CYP4F11 (cytochrome P450 family 4 subfamily F member 11)
- SYK (spleen associated tyrosine kinase)
- PRSS8 (serine protease 8)
- CDH1 (cadherin 1)
- STAP2 (signal transducing adaptor family member 2)
- ALOX15B (arachidonate 15-lipoxygenase type B)
- KRT6B (keratin 6B)
- FST (follistatin)
- F11R (F11 receptor)
- SPINT2 (serine peptidase inhibitor, Kunitz type 2)
- CCND2 (cyclin D2)
- GNAL (G protein subunit alpha L)
- KCNK1 (potassium two pore domain channel subfamily K member 1)
- ARTN (artemin)
- SAA1 (serum amyloid A1)
- ALDH1A3 (aldehyde dehydrogenase 1 family member A3)
- TMPRSS11E (transmembrane serine protease 11E)
- KLK8 (kallikrein related peptidase 8)
- CAMK2B (calcium/calmodulin dependent protein kinase II beta)
- CA9 (carbonic anhydrase 9)
- IL18 (interleukin 18)
- IFI30 (IFI30 lysosomal thiol reductase)
- S100A14 (S100 calcium binding protein A14)
- TRIM29 (tripartite motif containing 29)
- RPS6KA1 (ribosomal protein S6 kinase A1)
- VSNL1 (visinin like 1)
- CLDN1 (claudin 1)
- IRF6 (interferon regulatory factor 6)
- GRHL2 (grainyhead like transcription factor 2)
- RAB25 (RAB25, member RAS oncogene family)
- CYP27B1 (cytochrome P450 family 27 subfamily B member 1)
- KRT14 (keratin 14)
- EPB41L4B (erythrocyte membrane protein band 4.1 like 4B)
- KRT16 (keratin 16)
- CDS1 (CDP-diacylglycerol synthase 1)
- PI3 (peptidase inhibitor 3)
- RNF128 (ring finger protein 128)
- CDH3 (cadherin 3)
- ABCA12 (ATP binding cassette subfamily A member 12)
- EPHA1 (EPH receptor A1)
- ZNF165 (zinc finger protein 165)
- THBD (thrombomodulin)
- LGALS7 (galectin 7)
- LSR (lipolysis stimulated lipoprotein receptor)
- STAC (SH3 and cysteine rich domain)
- GLS2 (glutaminase 2)
- XDH (xanthine dehydrogenase)
- ANXA8L1 (annexin A8 like 1)
- MYO5C (myosin VC)
- ITGB4 (integrin subunit beta 4)
- S100A7 (S100 calcium binding protein A7)
- ANK3 (ankyrin 3)
- UCHL1 (ubiquitin C-terminal hydrolase L1)
- NDRG1 (N-myc downstream regulated 1)
- FZD3 (frizzled class receptor 3)
- PLS1 (plastin 1)
- KLK5 (kallikrein related peptidase 5)
- DSG3 (desmoglein 3)
- LAD1 (ladinin 1)
- IL1RN (interleukin 1 receptor antagonist)
- RHOD (ras homolog family member D)
- SLC2A9 (solute carrier family 2 member 9)
- EXPH5 (exophilin 5)
- AP1M2 (adaptor related protein complex 1 subunit mu 2)
- WWC1 (WW and C2 domain containing 1)
- BDKRB2 (bradykinin receptor B2)
- ELMO3 (engulfment and cell motility 3)
- GJB3 (gap junction protein beta 3)
- RTEL1 (regulator of telomere elongation helicase 1)
- SH2D3A (SH2 domain containing 3A)
- KRT17 (keratin 17)
- PERP (p53 apoptosis effector related to PMP22)
- POLR3G (RNA polymerase III subunit G)
- BIK (BCL2 interacting killer)
- CORO1A (coronin 1A)
- ARHGAP8 (Rho GTPase activating protein 8)
- FGFBP1 (fibroblast growth factor binding protein 1)
- KRT15 (keratin 15)
- TMPRSS4 (transmembrane serine protease 4)
- SPRR1B (small proline rich protein 1B)
- KLK10 (kallikrein related peptidase 10)
- DSC2 (desmocollin 2)
- JAG2 (jagged canonical Notch ligand 2)
- CXADR (CXADR cell adhesion molecule)
- SERPINB1 (serpin family B member 1)
- ANXA8 (annexin A8)
- HOOK1 (hook microtubule tethering protein 1)
- SLC6A8 (solute carrier family 6 member 8)
- NEFM (neurofilament medium chain)
- ST14 (ST14 transmembrane serine protease matriptase)
- KLK7 (kallikrein related peptidase 7)
- CELSR2 (cadherin EGF LAG seven-pass G-type receptor 2)
- S100A8 (S100 calcium binding protein A8)
- TMEM40 (transmembrane protein 40)
- PTPN3 (protein tyrosine phosphatase non-receptor type 3)
- CST6 (cystatin E/M)
- E2F5 (E2F transcription factor 5)
- SLC6A10P (solute carrier family 6 member 10, pseudogene)
- RLN2 (relaxin 2)
- IL1B (interleukin 1 beta)
- RHBDF2 (rhomboid 5 homolog 2)
- CKMT1A (creatine kinase, mitochondrial 1A)
- ZBED2 (zinc finger BED-type containing 2)
- NUP62CL (nucleoporin 62 C-terminal like)
- DST (dystonin)
- IGFBP2 (insulin like growth factor binding protein 2)
- SNCA (synuclein alpha)
- SPRR1A (small proline rich protein 1A)
- FGFR3 (fibroblast growth factor receptor 3)
- SLPI (secretory leukocyte peptidase inhibitor)
- COL17A1 (collagen type XVII alpha 1 chain)
- SMPDL3B (sphingomyelin phosphodiesterase acid like 3B)
- CTSV (cathepsin V)
- ARHGAP25 (Rho GTPase activating protein 25)
- CDC50B (cell division cycle 50 P4-ATPase accessory subunit B)
- FGFR2 (fibroblast growth factor receptor 2)
- MST1R (macrophage stimulating 1 receptor)
- KRT18 (keratin 18)
- IL4R (interleukin 4 receptor)
- ABLIM1 (actin binding LIM protein 1)
- SERPINB2 (serpin family B member 2)
- TNFRSF6B (TNF receptor superfamily member 6b)
- LRRC1 (leucine rich repeat containing 1)
- ANXA3 (annexin A3)
- KIAA0040 (KIAA0040)
- CA2 (carbonic anhydrase 2)
- MYO1D (myosin ID)
- HBEGF (heparin binding EGF like growth factor)
- JUP (junction plakoglobin)
- TSPAN1 (tetraspanin 1)
- P3H2 (prolyl 3-hydroxylase 2)
